Disease: combined oxidative phosphorylation deficiency 51
Species: Homo sapiens
Database: Rat Genome Database disease ontology annotations
Description: A combined oxidative phosphorylation deficiency that has material basis in homozygous or compound heterozygous mutation in the PTCD3 gene on chromosome 2p11.2.
Identifier: DOID:0112137
Synonyms: COXPD51; PTCD3-RELATED CONDITION
Parent terms: is a autosomal recessive disease; is a combined oxidative phosphorylation deficiency
Evidence codes: IAGP association of genotype and phenotype

Genes annotated directly (1):
- PTCD3 (pentatricopeptide repeat domain 3): IAGP from ClinVar; IAGP from OMIM; IAGP from ClinVar PMID:25741868
